Disease: retinitis pigmentosa 30
Species: Homo sapiens
Database: Rat Genome Database disease ontology annotations
Description: A retinitis pigmentosa that has material basis in mutation in the FSCN2 gene on chromosome 17q25.
Identifier: DOID:0110406
Synonyms: FSCN2-related condition; RP30
Parent terms: is a retinitis pigmentosa
Evidence codes: EXP inferred from experiment; IAGP association of genotype and phenotype; ISS sequence or structural similarity

Genes annotated directly (1):
- FSCN2 (fascin actin-bundling protein 2, retinal): EXP from CTD; IAGP from OMIM; IAGP from ClinVar PMID:25741868; 2 more
